Disease: Palmoplantar keratoderma-deafness syndrome
Species: Homo sapiens
Database: Orphanet rare diseases and associated genes
Description: Palmoplantar keratoderma-deafness syndrome is a keratinization disorder characterized by focal or diffuse palmoplantar keratoderma. A patchy distribution is observed with accentuation on the thenars, hypothenars and the arches of the feet. The disease becomes apparent in infancy and is associated with sensorineural hearing loss that shows a variable age of onset. Due to genetic and clinical similarities, it has been proposed that palmoplantar keratoderma-deafness syndrome, knuckle pads-leukonychia-sensorineural deafness-palmoplantar hyperkeratosis syndrome and keratoderma hereditarium mutilans may represent variants of one broad disorder of syndromic deafness with heterogeneous phenotype. The disease is transmitted in an autosomal dominant manner with incomplete penetrance.
Identifier: ORPHA:2202
Parent terms: is a Rare syndromic genetic deafness; is a Autosomal dominant disease with diffuse palmoplantar keratoderma as a major feature

Associated genes (2):
- GJB2 (gap junction protein beta 2): disease-causing germline mutation(s), PMID:10633135 PMID:17993581
- MT-TS1 (mitochondrially encoded tRNA serine 1 (UCN)): disease-causing germline mutation(s), PMID:9450881 PMID:11069477
